Transcription factor: ZNF253 (zinc finger protein 253)
Species: Homo sapiens
Database: DoRothEA, low-confidence levels D and E
Confidence scale: A (highest, curated) to E (lowest, predicted from motifs or co-expression)

Confidence E, positive mode of regulation (157):
ABHD10, ACVR2B, AGK, ALG10B, ANKRD49, ASF1A, ATF7IP, ATM, BIVM, C10orf88, C15orf40, C2orf68, C9orf85, CASP8AP2, CDC40, CNOT4, COX11, CPOX, CRNKL1, DUS4L, ERI2, EYS, FAM217B, FANCF, FBXO48,
FOSL1, GIN1, GPBP1L1, HAUS3, HINFP, KBTBD3, KBTBD7, KLHDC10, KLHL28, LCORL, LYRM7, MAP3K1, MRS2, MSL2, MTERF1, NUDT6, OCIAD1, ORC4, OSGEPL1, PRR3, PTGR3, RANBP6, RBAK, RBL1, RBM48,
RCHY1, RSF1, RWDD3, SETDB2, SIKE1, SIRT5, SKP2, SLC25A40, SLC39A10, SNRNP48, SYNJ2BP, TCEANC, TFAP4, TGDS, THAP9, THNSL1, TMED8, TMEM260, TMEM68, TOGARAM1, TRIM23, TRMT1L, TTC9C, UPF2, WDR5B,
ZBED8L, ZBTB26, ZBTB41, ZC3H8, ZFP14, ZFP3, ZFP30, ZFP62, ZFP82, ZKSCAN3, ZKSCAN4, ZMYM1, ZNF112, ZNF138, ZNF14, ZNF141, ZNF175, ZNF180, ZNF181, ZNF182, ZNF184, ZNF2, ZNF205, ZNF214, ZNF225,
ZNF227, ZNF234, ZNF24, ZNF260, ZNF264, ZNF30, ZNF33B, ZNF383, ZNF41, ZNF420, ZNF429, ZNF43, ZNF430, ZNF443, ZNF484, ZNF486, ZNF506, ZNF510, ZNF527, ZNF546, ZNF550, ZNF555, ZNF569, ZNF572, ZNF605,
ZNF606, ZNF607, ZNF616, ZNF623, ZNF624, ZNF626, ZNF658, ZNF671, ZNF678, ZNF680, ZNF681, ZNF708, ZNF721, ZNF737, ZNF740, ZNF765, ZNF766, ZNF776, ZNF780A, ZNF790, ZNF799, ZNF808, ZNF813, ZNF816, ZNF844,
ZNF845, ZNF879, ZNF91, ZNF92, ZNF93, ZSCAN12, ZSWIM1
